Organism: Schizosaccharomyces pombe
Source: Gene Ontology annotations
Aspect: biological process
Evidence codes: IBA biological aspect of ancestor

Genes annotated directly (2):
- hob1 (BAR adaptor protein Hob1): involved in, IBA
- hob3 (BAR adaptor protein Hob3): involved in, IBA

GO term: plasma membrane tubulation
A membrane tubulation process occurring in a plasma membrane.
Identifier: GO:0097320
Parent terms: is a plasma membrane organization
